Chronic recurrent multifocal osteomyelitis
Homo sapiens, Enrichr library Rare Diseases GeneRIF Gene Lists

Set type: genes associated with a disease
Resource: https://www.ncbi.nlm.nih.gov/gene/about-generif

Genes (12):
- NOD2 (nucleotide binding oligomerization domain containing 2)
- IL1B (interleukin 1 beta)
- PYCARD (PYD and CARD domain containing)
- IL19 (interleukin 19)
- CASP8 (caspase 8)
- ALPL (alkaline phosphatase, biomineralization associated)
- CASP1 (caspase 1)
- FBLIM1 (filamin binding LIM protein 1)
- LPIN2 (lipin 2)
- IL10 (interleukin 10)
- RAG1 (recombination activating 1)
- IL20 (interleukin 20)
